Organism: Rattus norvegicus
Source: Gene Ontology annotations
Aspect: molecular function
Evidence codes: IEA electronic annotation; ISO sequence orthology; ISS sequence or structural similarity

Genes annotated directly (1):
- Hsd17b10 (hydroxysteroid (17-beta) dehydrogenase 10): enables, ISS; IEA; ISO

GO term: isoursodeoxycholate 7-beta-dehydrogenase (NAD+) activity
Catalysis of the reaction: 3-beta,7-beta-dihydroxy-5-beta-cholan-24-oate + NAD+ = 3-beta-hydroxy-7-oxo-5-beta-cholan-24-oate + H+ + NADH.
Identifier: GO:0106282
Parent terms: is a steroid dehydrogenase activity, acting on the CH-OH group of donors, NAD or NADP as acceptor
